Organism: Homo sapiens
Source: Orphanet rare diseases and associated genes

Associated genes (1):
- LMNA (lamin A/C): disease-causing germline mutation(s), PMID:20301717

Disease: Familial dilated cardiomyopathy with conduction defect due to LMNA mutation
A rare familial cardiomyopathy characterized by left ventricular enlargement and/or reduced systolic function preceded or accompanied by significant conduction system disease and/or arrhythmias including bradyarrhythmias, supraventricular or ventricular arrhythmias. Disease onset is usually in early to mid-adulthood. Sudden cardiac death may occur and may be the presenting symptom. In some cases, it is associated with skeletal myopathy.
Identifier: ORPHA:300751
Parent terms: is a Familial dilated cardiomyopathy; is a Laminopathy with striated muscle involvement; is a Rare disorder potentially indicated for heart transplant
